Organism: Danio rerio
Source: Gene Ontology annotations
Aspect: biological process
Evidence codes: IEA electronic annotation

Genes annotated directly (1):
- selenof (selenoprotein F): involved in, IEA

GO term: 'de novo' post-translational protein folding
The process of assisting in the correct noncovalent folding of newly formed polypeptides or folding intermediates of polypeptides that have exited the ribosome and/or have been stabilized and transferred by other chaperone proteins. This process could involve several cycles of ATP hydrolysis.
Identifier: GO:0051084
Synonyms: 'de novo' posttranslational protein folding
Parent terms: is a 'de novo' protein folding
